Organism: Xenopus tropicalis
Source: Alliance of Genome Resources disease annotations
Evidence codes: IEA electronic annotation

Associated genes (1):
- ints11 (integrator complex subunit 11): implicated via orthology, IEA based on INTS11 (Hsa), IntS11 (Dme)

Disease: neurodevelopmental disorder with motor and language delay, ocular defects, and brain abnormalities
An autosomal recessive intellectual developmental disorder that is characterized by the onset of features in infancy or early childhood and that has material basis in homozygous or compound heterozygous mutation in the INTS11 gene on chromosome 1p36.
Identifier: DOID:0081387
Synonyms: NEDMLOB
Parent terms: is a autosomal recessive intellectual developmental disorder
